Organism: Homo sapiens
Source: Enrichr library WikiPathway 2023 Human
Set type: genes taking part in a curated pathway
Resource: https://www.wikipathways.org/

Genes (104):
PKLR, HDAC2, VPS37A, DEK, RFC5, MYBBP1A, HDAC6, MLXIPL, LIMK1, BCL7B, METTL27, UBE2E3, DNAJC30, MYO1C, ACACB, ATP5F1D, WNT2, VPS37C, UBIAD1, VPS37B, VPS37D, ATP5PO, SF3B1, UBE2L6, MAPK3,
VPS9D1, UBE2E1, ERCC6, OGDH, MYC, CLDN4, BRD4, STX1A, PCNA, RFC2, BUD23, ABHD11, VPS28, SQSTM1, GTF2IRD1, BAZ1B, HSPA2, DLD, GAPDH, CLASP2, FBN1, ACACA, GRIP1, HMGA1, MT-ATP6,
CLDN1, HOXC8, SNAP25, ATP5MC3, ATP5F1A, ATPAF1, TSG101, LAT2, NRG1, ATP5F1B, CLIP2, CHTF18, NUP62, TBL2, HDAC3, FAS, GTF2I, USF1, ATPAF2, MVB12A, TMEM270, DLST, CTNNB1, GRB2, FKBP6,
ELN, EIF4H, FBLN2, PRKG1, ATF4, CDKN1C, CLASP1, ATP5F1E, FBLN5, CFL1, FZD9, CLDN5, ATP5PB, RB1, BECN1, EIF2A, ATP5MC2, SMARCA5, H2AX, VAMP2, DDX21, CLTC, EIF2AK3, ULK1, ATP5MC1,
TRIM50, MT-ATP8, BTK, CLDN3

Set: 7Q11 23 Copy Number Variation Syndrome WP4932
